# Vitamin B 6 Deficiency

Organism: Homo sapiens
Source: Enrichr library DisGeNET
Set type: genes associated with a disease
Resource: https://www.disgenet.org

Genes (9):
- PIGV (phosphatidylinositol glycan anchor biosynthesis class V)
- CBS (cystathionine beta-synthase)
- MTHFR (methylenetetrahydrofolate reductase)
- ALPL (alkaline phosphatase, biomineralization associated)
- DDC (dopa decarboxylase)
- AHCY (adenosylhomocysteinase)
- TTR (transthyretin)
- IFNG (interferon gamma)
- LOC102724560 (cystathionine beta-synthase like)
